Organism: Caenorhabditis elegans
Source: Alliance of Genome Resources disease annotations
Evidence codes: IEA electronic annotation

Associated genes (1):
- mua-3 (Transmembrane cell adhesion receptor mua-3): implicated via orthology, IEA based on FBN1 (Hsa)

Disease: Weill-Marchesani syndrome 2
A Weill-Marchesani syndrome that has material basis in heterozygous mutation in the FBN1 gene on chromosome 15q21.
Identifier: DOID:0061274
Synonyms: GEMMS; GEMSS Syndrome; Glaucoma, Ectopia, Microspherophakia, Stiff joints, Short stature syndrome; Glaucoma-Lens Ectopia-Microspherophakia-Stiffness-Shortness Syndrome; WEILL-MARCHESANI SYNDROME 2, DOMINANT; Weill Marchesani syndrome, autosomal dominant
Parent terms: is a Weill-Marchesani syndrome; is a autosomal dominant disease; is a glaucoma; is a arthropathy; is a Ectopia Lentis; is a Growth Disorders
